Organism: Homo sapiens
Source: Human Protein Atlas

Genes (3):
- VN1R2 (vomeronasal 1 receptor 2)
- VN1R4 (vomeronasal 1 receptor 4)
- VN1R1 (vomeronasal 1 receptor 1)

Gene class: Pheromone response
